# Granulocyte, Peripheral blood

Organism: Homo sapiens
Source: CellMarker 2.0
Tissue: Peripheral blood
Condition: normal

Marker genes (16):
- FUT4 (fucosyltransferase 4): reported as CD15; experiment (PMID 25799053, 27867036)
- ITGA4 (integrin subunit alpha 4): experiment (PMID 25799053)
- IL3RA (interleukin 3 receptor subunit alpha): reported as CD123; experiment (PMID 25799053)
- CD44 (CD44 molecule (IN blood group)): experiment (PMID 25799053)
- CD14 (CD14 molecule): experiment (PMID 25799053)
- FCGR3A (Fc gamma receptor IIIa): reported as CD16; experiment (PMID 25799053)
- ENPP3 (ectonucleotide pyrophosphatase/phosphodiesterase 3): reported as CD203c; experiment (PMID 25799053)
- CEACAM8 (CEA cell adhesion molecule 8): reported as CD66b; experiment (PMID 25799053, 31258530)
- CCR3 (C-C motif chemokine receptor 3): experiment (PMID 25799053)
- CD33 (CD33 molecule): experiment (PMID 25799053)
- PTPRC (protein tyrosine phosphatase receptor type C): reported as CD45; experiment (PMID 25799053)
- HLA-DR: experiment (PMID 25799053)
- ITGAX (integrin subunit alpha X): experiment (PMID 25799053)
- FCGR3B (Fc gamma receptor IIIb): experiment (PMID 33296687)
- CD63 (CD63 molecule): experiment (PMID 25799053)
- ITGAM (integrin subunit alpha M): experiment (PMID 25799053)

Cell Ontology: CL:0000094
Papers: A method for identification and analysis of non-overlapping myeloid immunophenotypes in humans. PloS one 2015 (PMID 25799053) | DNA Methylation Dynamics of Human Hematopoietic Stem Cell Differentiation. Cell stem cell 2016 (PMID 27867036) | Extracellular Chromatin Triggers Release of Soluble CEACAM8 Upon Activation of Neutrophils. Frontiers in immunology 2019 (PMID 31258530) | Longitudinal Multi-omics Analyses Identify Responses of Megakaryocytes, Erythroid Cells, and Plasmablasts as Hallmarks of Severe COVID-19. Immunity 2020 (PMID 33296687)
